# Spondylitis, Ankylosing

Organism: Homo sapiens
Source: Comparative Toxicogenomics Database

Marker or mechanism genes (12):
- ANO6 (anoctamin 6): PMID 22138694
- ANTXR2 (ANTXR cell adhesion molecule 2): PMID 20062062, 21743469
- CARD9 (caspase recruitment domain family member 9): PMID 21743469
- ERAP1 (endoplasmic reticulum aminopeptidase 1): PMID 17952073, 20062062, 21743469, 23291587
- ERAP2 (endoplasmic reticulum aminopeptidase 2): PMID 33550689
- HLA-B (major histocompatibility complex, class I, B): PMID 21743469, 22138694, 8053961
- IL12B (interleukin 12B): PMID 21743469
- IL1R2 (interleukin 1 receptor type 2): PMID 20062062
- IL23R (interleukin 23 receptor): PMID 17952073, 20062062
- PTGER4 (prostaglandin E receptor 4): PMID 21743469
- RUNX3 (RUNX family transcription factor 3): PMID 21743469
- TBKBP1 (TBK1 binding protein 1): PMID 21743469

Identifier: MESH:D013167
